GATAD2A (GATA zinc finger domain containing 2A)
Homo sapiens, ChEA3 tissue library, fibroblast

Content: genes co-expressed with the factor in samples of this tissue

Co-expressed genes (300):
NACC1 HNRNPUL1 CLUH KHSRP EIF4G1 DGKZ CAPN15 RABL6 REXO1 SMARCA4 HCFC1 PRRC2A YBX1 CCAR2 U2AF2 PTBP1 CARM1 BAG6 HIRA DHX37 STRN4 SENP3 TCF3 AP3D1 MPRIP
SCRIB DNM2 INTS1 CDC42BPB TRIM28 PHRF1 FBXL19 CEP170B NELFB SIPA1L3 DDX54 FSCN1 UPF1 CHD4 MARK2 ATXN7L3 SPINDOC FZR1 ILF3 GNB1 PLCB3 UBTF SMG5 LLGL1 HTT
GRK2 PPP6R1 GCN1 PSMD3 SF1 AP1B1 ATAD3A CSNK1G2 HNRNPL ZNF598 ERF MTA1 TAOK2 SF3A1 QSOX2 GTF3C1 EEF2 VARS1 SMARCD1 PLCG1 NOP9 TRAF7 GNA11 DCAF15 HK1
RPTOR SCAF1 PELP1 DOT1L LMNB2 HDGF CALM3 SYMPK DBN1 RAB35 DVL1 GLYR1 MTOR MTA2 BCAR1 MYO9B TNPO2 LRRC59 NPLOC4 KLF16 AKT1 TRAPPC10 WIZ CENPB TTLL12
TELO2 ACTN4 YKT6 LARP1 SART1 ARHGEF11 TBC1D16 MICALL1 WDR82 BAHD1 RAVER1 ZDHHC18 SBF1 EPN1 ZNF646 EDC4 SNRNP200 USP5 SUPT5H ZNF777 PCNX3 TCF20 SLC7A1 TBC1D10B XPO6
BLTP2 SRRT RPS6KA4 FOXK2 KDM5C FBRSL1 SUPT6H MAPKAPK2 MAP7D1 TMEM259 CTDP1 CIC ZNF787 THOP1 AXIN1 DYNLL2 PES1 CDK16 TRRAP MFN2 MGRN1 PRRC2B LONP1 RNF40 PLXNA1
PPP1R9B PRPF8 GSK3A POLR1A EIF4H ITPK1 POLD1 YWHAG SGTA VAV2 NEURL4 PRR12 CAD CACTIN UBA1 KMT2D ARHGDIA BICD2 UBN1 MLEC ACIN1 MAZ SSRP1 AP2A1 LRFN4
ZMIZ2 BCR GNAI2 LIMK1 ARHGAP39 CHD8 MED24 RANGAP1 NCOR2 SACK1G RAPGEF1 PACSIN2 GRK6 ABHD17A GNB2 SLC4A2 HUWE1 GTPBP6 STK24 ARFGAP1 MED22 KMT2B DHX38 CLSTN1 ATXN2L
ZNF512B SZRD1 LEMD2 GAK CPSF7 NCLN CNOT3 UBE3C PGAP6 SRF DDX23 ZBTB12 AP2A2 SH3BP5L SKI USF2 RBM15B DGCR2 HNRNPAB SF3B2 DAZAP1 POLRMT PKN1 MEPCE NUMA1
GTPBP1 ATP2A2 URB1 ARHGAP35 CERK SND1 GNA12 ZNF710 PPP5C SRRM2 PIEZO1 INCENP TMEM250 DIAPH1 ARF3 DNAJC5 VCP NADK ATXN1L LSM14B MCM3AP SAMD4B ZNF592 ATAD3B MOGS
SMCR8 REPIN1 HNRNPM FLII NOC2L RRP1B CLPTM1 GNAS MID1IP1 ZBTB7B GIPC1 NCK2 PBX2 NSMF IRAK1 PTPA ZNF609 STK11 RAB11FIP3 MARK4 RCC2 FAM168B DLST HNRNPK SNRNP70
AGPAT3 VARS2 RGP1 SMTN ICMT ADD1 DAG1 ZC3H7B KIFC1 LPCAT1 DHX30 SAMD1 SEC16A SCAP MTCL2 CMIP PIP4K2B EXOC7 DLG4 PRKCSH VASP PRKACA WDR45B ZNF205 DIDO1
